Organism: Homo sapiens
Source: ChEA3 tissue library, skin
Content: genes co-expressed with the factor in samples of this tissue

Co-expressed genes (300):
ITGB4 EFNB1 FERMT1 COL17A1 GALNT3 ITGA3 CDH3 LAMB3 RPS6KA1 CDCP1 PKP2 MST1R FLNB S100A14 AJUBA PLEK2 FGFBP1 ITGA6 IL1A SDC1 SEMA3F AREG KRT5 WNT7A ANXA3
PROSER2 COL4A6 NLRP3P1 MICAL2 CARD10 BAIAP2L1 PLCH2 SEMA4B PTHLH CLSTN1 UNGP3 DUSP7 SACK1H CBLC GNA15 MDFI IRF6 LAMA3 SPINT2 ZNF185 TNS4 SH2D5 ST14 RTKN RP11-456N14.6
TGFA GJB3 PLEKHG3 TNFRSF21 MICALL1 MISP MYO1B LAMC2 ARHGEF16 PLXNA2 RBBP8 IL4R CAPN1 SLC38A5 LIMK2 SLC20A2 DDIT4 ZBED2 PPP4R1 SH3BP1 PTGFRN GPR39 VAV2 NET1 SERINC2
KDM1B CELSR1 TMBIM1 SOX15 LRRC8A LUZP1 BMAL2 ARHGEF28 LAD1 MYC NHSL3 DOK7 KIAA0040 ADAM8 DDR1 MFN2 S100A16 SFN PMEPA1 CNKSR1 EPHA2 TNFRSF10A EGFR TBC1D2 AC013268.3
COL7A1 TP63 DSG2 B3GNT5 ITPR3 ANXA8 PITPNM3 GJB2 XDH ADAM15 DIAPH1 FGD6 ELMO3 CYP27B1 SMURF1 LIPG LPAR3 CDH1 C22orf23 MARK1 SLC7A5 TMEM61 KRT19 ODC1 C1orf116
PTPRF EDARADD GALNT18 NECTIN1 JAG2 GPR87 CAMSAP2 CRYBG1 TMEM63B KRT17 MET CDS1 RCOR1 SLC2A9 EHD4 PPIP5K1 FGF11 ARHGEF5 ESRP1 SSH3 PXN SPINT1 ITGB6 STXBP2 CAB39
ESRP2 SLC38A1 PC TRIB3 P2RY2 B3GNT3 ARHGEF34P AC093162.5 PLAU UBE2H MARK2 ATP5MC1P6 ARTN WNT7B FLII JAG1 KLK4 BCR TSPAN1 KHNYN DEF6 FAM120A DSG3 VEGFA UBAP1
MCL1 CERS6 TJP2 RNF128 AGRN BHLHE40 ARB2BP TMEM102 ALDH4A1 KRT17P1 NHERF1 SERPINB5 INAVA NDRG1 MPZL2 EHF MROH6 GCLC KRT6A FAT2 SCD TCF20 NDE1 SH3TC1 EPHB4
PCDHAC2 MAP2K1 ENTPD3 CORO2A ARHGEF18 UGT1A6 ITGA2 YAP1 NOTCH1 FLRT3 EPS8L2 MBD1 TUBA4A HAS3 DAPP1 CAV2 PRNP SEL1L3 THSD1 F3 YWHAG TM7SF3 TNPO1P3 ARRDC1 MAP3K9
ALS2CL AP2B1 S100A10 PACSIN3 F11R FSCN1 MINK1 CHST15 PRKCZ KLF7 JPT2 EVPLL MAOA LRRC8C PORCN STK17A OXSR1 CEP170B FAM110C DGKA CRYBB3 CD1D NAGS LDLR PAK6
ERRFI1 OCIAD2 NCKAP1 SLC16A13 BCAR3 HES2 GREP1 SPDEF ZBTB45P2 PI4K2A LSR JUP COL4A5 PDLIM1 LGALS9B CKMT1A RP11-250H24.2 FAR1 PTPRK PTPN1 HDGF IER3 AHNAK2 PAX9 CAPN2
PLEC GM2A SLC9A1 RP11-47G11.2 PLS1 TBL1Y DVL1 FMNL2 MYH9 MAPK13 FSTL3 SEC14L2 CT62 RAP1GAP2 DNAJC5 UPP1 PRRG2 PKP3 IRX4 XPOT MKNK2 STON2 CNOT12 TENM2 F2RL1

Transcription factor: BNC1 (basonuclin zinc finger protein 1)
